Organism: Escherichia coli K-12
Source: Gene Ontology annotations
Aspect: molecular function
Evidence codes: IDA direct assay

Genes annotated directly (1):
- cusC (copper/silver export system outer membrane channel): enables, IDA PMID:21249122

GO term: diacylglycerol binding
Binding to a diacylglycerol, a diester of glycerol and two fatty acids.
Identifier: GO:0019992
Parent terms: is a lipid binding
